Caln1
Mus musculus, miEAA, miRTarBase mature

microRNAs (2):
- mmu-miR-149-5p
- mmu-miR-324-3p
